GO term: Atg1/ULK1 kinase complex
Species: Drosophila melanogaster
Database: Gene Ontology annotations
Description: A protein complex consisting of Atg1 (or Atg1 homologs e.g. ULK1, ULK2 in mammals) and Atg13 along with other proteins that regulate its function (e.g. Atg17 in yeast or RB1CC1(FIP200) in mammals). This complex has serine/threonine protein kinase activity and is involved in autophagosome formation.
Identifier: GO:1990316
Synonyms: ATG1 kinase complex; ATG1-ATG13 complex; ATG1/ULK1 signaling complex; Atg1p signalling complex; autophagy-initiation complex; ULK complex
Parent terms: is a serine/threonine protein kinase complex; part of cytoplasm
Aspect: cellular component
Evidence codes: IBA biological aspect of ancestor; IDA direct assay; IEA electronic annotation; NAS non-traceable author statement

Genes annotated directly (4):
- Atg1 (Autophagy-related 1): part of, IDA PMID:19225150; NAS PMID:22562043; IDA PMID:23819996; IDA PMID:24419107
- Atg101 (Autophagy-related 101): part of, NAS PMID:22562043; IDA PMID:24419107; IDA PMID:24895579; IBA
- Atg13 (Autophagy-related 13): part of, IDA PMID:19225150; NAS PMID:22562043; IDA PMID:23819996; IDA PMID:24419107; 2 more
- Atg17 (Autophagy-related 17): part of, NAS PMID:22562043; IDA PMID:23819996; IDA PMID:24419107; IBA; 1 more
